ST13
Homo sapiens, Harmonizome dataset Pathway Commons Protein-Protein Interactions

suppression of tumorigenicity 13 (colon carcinoma) (Hsp70 interacting protein). The protein encoded by this gene is an adaptor protein that mediates the association of the heat shock proteins HSP70 and HSP90. This protein has been shown to be involved in the assembly process of glucocorticoid receptor, which requires the assistance of multiple molecular chaperones. The expression of this gene is reported to be downregulated in colorectal carcinoma tissue suggesting that it is a candidate tumor suppressor gene. Alternative splicing results in multiple transcript variants encoding different isoforms. [provided by RefSeq, Jun 2013] (NCBI Entrez Gene Database, 6767)

Link: http://www.ncbi.nlm.nih.gov/gene/6767
Set type: interacting protein
Association: protein-protein associations from low-throughput or high-throughput protein-protein interaction data
Measurement: association by data aggregation

Genes (807):
AARS1, ABCF1, ABHD12, ACACA, ACLY, ACOT13, ACOT8, ACTB, ACTBL2, ACTN4, ACTR3, ADRA1B, AFDN, AFG3L2, AGA, AHNAK, AHSG, AIFM1, AIMP2, AKR1C1, ALB, ALDH1B1, ALDOA, ALG1, ALYREF,
AMPD3, AMT, ANP32B, ANXA1, ANXA2, AP1M1, AP2A1, AP2A2, AP2B1, AP2M1, AP4E1, APOA1, APOA2, APOA4, APOBEC3C, APOC1, APOC2, APOC3, APOE, ARCN1, ARF6, ARHGEF1, ARL2, ARL8A, ARPC3,
ARPC4, ASF1A, ASPH, ATM, ATP1A1, ATP1B3, ATP2A2, ATP5F1A, ATP5F1B, ATP5F1C, ATP5F1D, ATP5MF, ATP5MG, ATP5MK, ATP5PB, ATP5PD, ATP5PF, ATP5PO, ATP6V1B2, ATXN10, ATXN2L, AUP1, AURKB, BAG1, BAG2,
BAG3, BAG4, BAG6, BAX, BCAP31, BMP2K, BROX, BSG, BZW1, BZW2, C1QBP, C3, C4A, CABLES1, CACNA1I, CACYBP, CALM1, CAMTA1, CAND1, CANX, CAP1, CAPZA1, CAPZB, CBX3, CCDC117,
CCDC124, CCDC47, CCDC85C, CCT2, CCT4, CCT5, CCT7, CD101, CDC42, CDC45, CDCP1, CDIPT, CDK2, CELF2, CEP44, CEPT1, CFB, CFD, CFH, CFL1, CHCHD3, CHCHD6, CHKB, CHP1, CKAP5,
CLCA2, CLIC2, CLIC5, CLNS1A, CLPB, CLPP, CLPX, CLTA, CLTB, CLTC, CNN2, CNOT1, COMT, COPB1, COPE, CORO1B, CORO1C, COX17, COX4I1, COX5A, COX6C, COXFA4, CPNE1, CPSF6, CPSF7,
CPT2, CRB1, CROT, CSE1L, CSNK2A1, CSNK2B, CST3, CTRC, CUL2, CXCR2, CXCR4, CYB5B, CYB5R3, DAB2, DAD1, DAPK1, DCD, DDB1, DDX1, DDX18, DDX47, DDX6, DERL1, DGKG, DHCR7,
DHRS7, DHRS7B, DHX15, DHX30, DIAPH1, DICER1, DIMT1, DLD, DMD, DNAJA1, DNAJA2, DNAJA4, DNAJB1, DNAJB12, DNAJB6, DNAJC11, DNAJC7, DNAJC9, DPM1, DPYSL3, ECPAS, EEF1B2, EEF1G, EEF2, EFTUD2,
EIF2S1, EIF2S3, EIF3B, EIF3F, EIF3K, EIF4A1, EIF4H, EIF5, EIF5B, ELAVL1, ELOB, ELOC, EMD, EMG1, ENO1, EPB41, EPHX1, EPN1, EPRS1, EPS15, ERLIN2, ESYT1, ESYT2, ETF1, EXOC6,
F2, F7, FAM162A, FAM186B, FANCD2, FANCI, FARSB, FAU, FDFT1, FEN1, FERMT3, FGA, FKBP8, FLNA, FLNB, FLOT1, FLOT2, FLYWCH2, FN1, FSCN1, FUS, G6PD, GABARAPL2, GABBR1, GABRB1,
GALE, GAR1, GARIN5B, GART, GCN1, GDI2, GFAP, GID8, GIGYF1, GJC2, GLB1, GLRX3, GLUD1, GMPS, GNAI3, GNB3, GRAP2, GSN, GSTK1, GSTO1, GTF3C3, GTF3C5, GTPBP4, H1-5, H2AC1,
H2AZ2, H2BC11, H2BC12L, HACD3, HADHA, HADHB, HBA2, HDAC1, HM13, HMGA1, HMGB1, HMGB2, HNF4A, HNRNPD, HNRNPDL, HNRNPF, HNRNPH2, HNRNPK, HNRNPM, HP, HPX, HSD17B12, HSP90AA1, HSP90AB1, HSPA1B,
HSPA2, HSPA4, HSPA4L, HSPA5, HSPA6, HSPA8, HSPBP1, HSPG2, HSPH1, HYOU1, IARS1, IDI1, IGDCC4, IGF2BP3, IGF2R, IGHG1, IGKC, IKBKE, ILF3, ILK, IMMT, IMPDH2, IPO4, IPO5, IQGAP1,
IRAK1, IRS4, ITGA2, ITGA4, ITGA5, ITGAV, ITGB1, ITGB5, ITIH1, JARID2, JUP, KANK2, KARS1, KCNMA1, KIAA0232, KIDINS220, KLK3, KPNA2, KPNB1, KRT1, KRT10, KRT13, KRT14, KRT16, KRT18,
KRT2, KRT31, KRT5, KRT6A, KRT6B, KRT9, KRTCAP2, LAMP1, LASP1, LAT, LCP1, LDB3, LDHA, LDHB, LETM1, LGALS1, LMAN1, LMAN2, LRBA, LRPPRC, LRRC59, LSM12, LYPLAL1, M6PR, MACF1,
MAD2L1, MAIP1, MAP3K3, MAP4, MAPRE1, MARS1, MAX, MCM2, MCM3, MCM6, MDH2, MDN1, MIA2, MLF2, MLLT11, MMS19, MPP1, MRPL13, MRPS23, MRPS28, MRPS34, MRPS6, MRTO4, MSH2, MSN,
MTA2, MYH10, MYH9, MYL12B, MYL4, MYL6, MYLK3, NAA15, NACA, NAP1L1, NAPA, NAPG, NARS1, NAT10, NCBP1, NCOA3, NDUFA13, NDUFA2, NDUFA5, NDUFA8, NDUFA9, NDUFAF3, NDUFAF4, NDUFS3, NDUFS7,
NDUFV2, NECAP2, NHP2, NIPSNAP1, NLRC4, NME2, NOMO3, NOP58, NOS3, NPHS1, NPM1, NUCLEOLIN, NUP155, NUP205, NUP210, OBSL1, OLA1, OLFM2, OR2T6, OR3A2, OR8D2, OSBPL8, PA2G4, PABPC1, PAFAH1B2,
PAICS, PALB2, PARP1, PCBD1, PCBP1, PCBP2, PCDH1, PCED1B, PCNA, PCYOX1, PDAP1, PDCD10, PDCD5, PDE4B, PDHB, PDIA6, PDLIM5, PDZRN4, PEG3, PELP1, PF4V1, PFKL, PFKP, PGAM5, PGK1,
PGRMC1, PGRMC2, PHB1, PHB2, PHC3, PHGDH, PI4KA, PICALM, PINX1, PKM, PLA2G4F, PLAG1, PNKD, POLDIP2, POLR1C, POLR2C, POLR2H, PPBP, PPID, PPP1CA, PPP2CA, PPP2CB, PPP2R1A, PPP2R1B, PPP2R5C,
PPP6C, PRDX3, PRDX6, PRKAB1, PRKCB, PRKDC, PRMT1, PRMT5, PRPF19, PRPF4, PRPS2, PRSS3, PRSS3P2, PSEN1, PSMA2, PSMA5, PSMA6, PSMB1, PSMB2, PSMB3, PSMB5, PSMC6, PSMD11, PSMD13, PSMD2,
PSMD6, PSMG1, PSMG2, PTGES3, PTRH2, PUF60, QARS, QKI, QTRT2, RAB10, RAB11A, RAB11B, RAB14, RAB1B, RAB21, RAB35, RAB5C, RAB6A, RAB7A, RAC1, RAD23A, RAE1, RALY, RANBP1, RANBP2,
RANBP3, RANBP9, RAP1B, RAP2B, RBBP4, RBM12, RCC1, RCC2, RCN2, RESF1, RFT1, RLF, RNH1, RPA1, RPA2, RPL10A, RPL12, RPL13, RPL13A, RPL14, RPL15, RPL17, RPL18, RPL19, RPL21,
RPL22, RPL23, RPL23A, RPL24, RPL26, RPL27, RPL27A, RPL28, RPL29, RPL3, RPL31, RPL35, RPL36, RPL4, RPL5, RPL6, RPL7, RPL8, RPLP1, RPLP2, RPN1, RPN2, RPS10, RPS14, RPS15,
RPS16, RPS23, RPS24, RPS25, RPS26, RPS27, RPS28, RPS3A, RPS4X, RPS6, RPS7, RPSA, RSU1, RTCB, RTRAF, RUVBL1, RUVBL2, RYK, RYR2, SACM1L, SACS, SAR1A, SCAF1, SCAMP3, SCN5A,
SCO2, SCRIB, SDF4, SDHA, SEC22B, SEC23B, SEC24C, SEC61A1, SEC61B, SEPTIN2, SEPTIN9, SERBP1, SERPING1, SET, SETX, SF1, SF3A3, SF3B1, SFXN1, SGO2, SH3BP5, SIPA1, SKP1, SLA2, SLC16A1,
SLC1A5, SLC25A1, SLC25A10, SLC25A11, SLC25A12, SLC25A13, SLC25A18, SLC25A3, SLC25A4, SLC25A5, SLC25A6, SLC37A4, SLC3A2, SLC9A8, SMAD2, SMAP2, SMC4, SMCHD1, SNAP23, SND1, SNRNP70, SNRPA, SNRPB, SNRPD3, SNRPE,
SNRPF, SNU13, SORBS3, SPAST, SPATA31A7, SPTBN1, SPTLC1, SRI, SRP14, SRPRB, SRSF1, SRSF2, SRSF3, SRSF9, SSB, SSBP1, SSR1, SSR3, SSR4, STAT2, STAT3, STIP1, STOM, STOML2, STON2,
STUB1, STX4, STXBP3, SUB1, SUMO2, SUPT5H, SV2A, SYNCRIP, SYNGR1, SYNJ2BP, TAGLN2, TARS1, TARS2, TECR, TFAM, TFIP11, TFRC, TGM2, THRAP3, TIAM1, TIMM10, TIMM23, TIMM50, TK1, TKT,
TLN1, TLN2, TM9SF2, TMED10, TMED2, TMEM109, TMEM205, TMEM33, TMX1, TNF, TNFRSF14, TNPO2, TNPO3, TNS2, TOMM22, TOMM70, TPM3, TPR, TRAF6, TRAP1, TRAPPC11, TRIM28, TSC22D1, TTC1, TTC9C,
TTLL12, TTN, TTPAL, TTR, TUBA1A, TUBB, TUBB2A, TUBB3, TUBB4A, TUBB4B, TUBB6, TXN, U2AF1, UBC, UBE2C, UBE2L3, UBE2M, UBE2N, UFL1, UQCRC1, UQCRC2, USP15, USP39, USP7, VAMP3,
VAPA, VASP, VAT1, VAV2, VCL, VCP, VDAC1, VDAC2, VIM, VPS26A, VPS28, VPS35, XPO1, XPO5, XPOT, XRCC5, XRCC6, YBX1, YES1, YTHDF2, YWHAB, YWHAE, YWHAG, YWHAH, YWHAQ,
YWHAZ, ZMPSTE24, ZNF232, ZNF292, ZNG1F, ZW10, ZYX
